nuclear envelope organization
Aspergillus nidulans FGSC A4, Gene Ontology annotations

A process that is carried out at the cellular level which results in the assembly, arrangement of constituent parts, or disassembly of the nuclear envelope.

Identifier: GO:0006998
Synonyms: nuclear envelope organisation
Parent terms: is a membrane organization; part of nucleus organization; part of endomembrane system organization
Child terms with annotated genes: nuclear membrane organization (11)
Aspect: biological process
Evidence codes: IBA biological aspect of ancestor; IEA electronic annotation

Genes annotated directly (4):
- ANIA_04045 (Spo7-like protein): involved in, IBA
- ANIA_07182 (protein brr6): involved in, IBA; IEA
- sar1 (Arf family GTPase sarA): involved in, IEA
- skpA (SCF ubiquitin ligase subunit skpA): involved in, IEA

Further genes annotated to more specific terms (10):
- ANIA_04778 (aminoalcoholphosphotransferase)
- ANIA_01771 (putative nuclear membrane fusion protein Kar5)
- ANIA_05735 (uncharacterized protein)
- snf7
- ANIA_01365 (ESCRT-III subunit protein vps20)
- ANIA_03910 (putative sister chromatid separation protein (Src1))
- ANIA_00802 (phosphatidate phosphatase PAH1)
- ANIA_07310 (putative vacuolar sorting protein SNF7 family protein)
- ANIA_05632 (putative SNF7 family protein (Cta1))
- ANIA_06689 (uncharacterized protein)
